Organism: Macaca mulatta
Source: Gene Ontology annotations
Aspect: cellular component
Evidence codes: IBA biological aspect of ancestor; IEA electronic annotation

Genes annotated directly (4):
- A0A5F7ZUX8: part of, IBA
- CDC37 (cell division cycle 37, HSP90 cochaperone): part of, IBA; IEA
- HSP90AA1 (heat shock protein 90 alpha family class A member 1): part of, IEA
- HSP90AB1 (heat shock protein 90 alpha family class B member 1): part of, IEA

GO term: HSP90-CDC37 chaperone complex
A protein kinase chaperone complex required for the proper folding, maturation and stabilization of target proteins (mostly signaling protein kinases, some steroid hormone receptors), usually during or immediately after completion of translation. The highly conserved, phosphorylated CDC37-Ser13 (vertebrates) or cdc37-Ser14 (yeast) is essential for complex assembly and target protein binding. CDC37-Ser13 (Ser14) is phosphorylated by Casein kinase II (CK2), which in turn is a target of CDC37 creating a positive feedback loop. Complex binding also prevents rapid ubiquitin-dependent proteosomal degradation of target proteins.
Identifier: GO:1990565
Parent terms: is a protein folding chaperone complex; part of cytoplasm
